# Decreased Susceptibility To Experimental Autoimmune Encephalomyelitis MP:0004800

Organism: Mus musculus
Source: Enrichr library MGI Mammalian Phenotype Level 4 2024
Set type: genes associated with a phenotype
Resource: http://www.informatics.jax.org/

Genes (72):
Arid5a Batf Bcl2l1 Btk C3ar1 CCL13 Ccr1 Ccr2 Ccr6 Ccr8 Cd276 Cd44 Cd5 Cd74 Ciita Clec1a Clec4d Crh Csf2 Dock10 Dock8 Dusp10 Ephb6 Fcer1g Fcgr2b
Ghrh Ghrhr HLA-DMA HLA-DQB1 HLA-E Hrh3 Il13 Il17rc Il21 Il23a Irak1 Irf1 Itgax Lta Map4k3 Mir155 Mmp9 Mog Myd88 Nek7 Nfatc1 Ninj1 Nlrp10 Nlrp3 Pdcd4
Pla2g4a Prkcq Rel Rftn1 Zfp36 Rorc Shcbp1 Skap2 Slamf9 Slc1a5 Socs1 Spn Stk17b Tbx21 THUMPD3-AS1 Tlr9 Tnf Tnfrsf1a Tnfsf15 Tyrobp Usp15 Zranb1
